protocerebrum
Drosophila melanogaster, Alliance of Genome Resources curated wild-type expression

The most anterior neuromere of the central nervous system, developing from neuroblasts of the labral and ocular segments (Urbach and Technau, 2003; Ito et al., 2014). The protocerebrum comprises many discrete neuropil regions including the central complex and mushroom bodies (Ito et al., 2014).

Identifier: FBbt:00003627
Synonyms: PR; protocerebral neuromere
Parent terms: is a neuromere; part of supraesophageal zone
Child terms with annotated genes: embryonic protocerebrum (15); protocerebral neuroblast (64); larval protocerebrum (308); mushroom body (269); adult protocerebrum (669); adult protocerebral SMP Tachykinin neuron (1)
Further genes annotated only to more specific terms: 813

Genes expressed here (22):
- scrib (scribble): (adult stage, immunohistochemistry) PMID:12930751
- tim (timeless): (adult stage, western) PMID:8596937; (adult stage, immunohistochemistry) PMID:8625406
- bi (bifid): (adult stage, RNA in situ) PMID:8325232
- Dh44 (Diuretic hormone 44): (pharate adult stage P8, in situ reporter) PMID:26896569
- Wnt5 (Wnt oncogene analog 5): (pupal stage P6, immunohistochemistry) PMID:25981040
- tll (tailless): (embryonic stage 11, in situ reporter) PMID:12835380; (embryonic stage 11, in situ reporter) PMID:8443106; 7 more
- oc (ocelliless): (embryonic stage 13, RNA in situ) PMID:12702651; (embryonic stage 14, RNA in situ) PMID:12702651
- dsx (doublesex): (P-stage, immunohistochemistry) PMID:12745633
- drl (derailed): (pupal stage P6, immunohistochemistry) PMID:25981040
- Drip (drip): (adult stage, immunohistochemistry) PMID:22509142
- sNPF (short neuropeptide F precursor): (larval stage, RNA in situ) PMID:18803813; (larval stage, in situ reporter) PMID:18803813; 1 more
- Dsk (Drosulfakinin): (adult stage, RNA in situ) PMID:2842322
- TkR86C (Tachykinin-like receptor at 86C): (wandering third instar larval stage, immunohistochemistry) PMID:19022310
- CalpA (Calpain-A): (adult stage, immunohistochemistry) PMID:7823949
- sd (scalloped): (adult stage, in situ reporter) PMID:1547938; (adult stage, transcript expression) PMID:1547938
- ITP (Ion transport peptide): (adult stage, RNA in situ) PMID:18418898; (prepupal stage P4(i), immunohistochemistry) PMID:18418898; 41 more
- dnc (dunce): (adult stage, immunohistochemistry) PMID:1848082
- NPF (neuropeptide F): (adult stage, in situ reporter) PMID:19837040; (adult stage, immunohistochemistry) PMID:19837040; 1 more
- ems (empty spiracles): (embryonic stage 15, in situ reporter) PMID:11731230
- Crz (Corazonin): (adult stage, in situ reporter) PMID:22509142; (third instar larval stage, in situ reporter) PMID:18181151; 1 more
- repo (reversed polarity): (embryonic stage 11, immunohistochemistry) PMID:12835378; (embryonic stage 10, immunohistochemistry) PMID:12835378
- robo1 (roundabout 1): (adult stage, immunohistochemistry) PMID:18215236
